Organism: Homo sapiens
Source: miEAA, miRWalk GO mature

microRNAs (87):
hsa-let-7a-5p, hsa-let-7b-5p, hsa-let-7c-5p, hsa-let-7f-2-3p, hsa-let-7g-5p, hsa-miR-1-3p, hsa-miR-103a-3p, hsa-miR-106b-5p, hsa-miR-10b-5p, hsa-miR-122-5p, hsa-miR-124-3p, hsa-miR-125a-5p, hsa-miR-125b-5p, hsa-miR-1285-3p, hsa-miR-133a-3p, hsa-miR-136-5p, hsa-miR-143-3p, hsa-miR-145-5p, hsa-miR-148a-3p, hsa-miR-149-5p, hsa-miR-150-5p, hsa-miR-153-3p, hsa-miR-15a-5p, hsa-miR-15b-5p, hsa-miR-16-5p,
hsa-miR-17-5p, hsa-miR-181a-5p, hsa-miR-181b-5p, hsa-miR-181c-5p, hsa-miR-181d-5p, hsa-miR-182-5p, hsa-miR-186-5p, hsa-miR-18a-3p, hsa-miR-192-5p, hsa-miR-193b-3p, hsa-miR-195-5p, hsa-miR-196b-5p, hsa-miR-200b-3p, hsa-miR-200c-3p, hsa-miR-204-5p, hsa-miR-20a-5p, hsa-miR-21-5p, hsa-miR-214-3p, hsa-miR-215-5p, hsa-miR-221-3p, hsa-miR-222-3p, hsa-miR-23b-3p, hsa-miR-24-2-5p, hsa-miR-25-3p, hsa-miR-26b-5p,
hsa-miR-27a-3p, hsa-miR-296-5p, hsa-miR-29a-3p, hsa-miR-29b-3p, hsa-miR-29c-3p, hsa-miR-30a-5p, hsa-miR-30d-5p, hsa-miR-320a-3p, hsa-miR-324-5p, hsa-miR-330-5p, hsa-miR-331-3p, hsa-miR-34a-5p, hsa-miR-34b-3p, hsa-miR-34b-5p, hsa-miR-34c-5p, hsa-miR-365a-3p, hsa-miR-375-3p, hsa-miR-380-5p, hsa-miR-421, hsa-miR-429, hsa-miR-449a, hsa-miR-451a, hsa-miR-454-3p, hsa-miR-484, hsa-miR-485-5p,
hsa-mir-491, hsa-miR-491-5p, hsa-miR-504-5p, hsa-miR-605-5p, hsa-miR-608, hsa-miR-612, hsa-miR-615-3p, hsa-miR-630, hsa-miR-7-5p, hsa-miR-92a-3p, hsa-miR-96-5p, hsa-miR-98-5p

microRNA set: GO0046902 regulation of mitochondrial membrane permeability
